# GO0045737 positive regulation of cyclin dependent protein kinase activity

Organism: Rattus norvegicus
Source: miEAA, miRWalk GO mature

microRNAs (4):
- rno-miR-15a-5p
- rno-miR-16-5p
- rno-miR-322-5p
- rno-miR-98-5p
